Organism: Homo sapiens
Source: DGIdb

Targets (4):
- CYP3A4 (cytochrome P450 family 3 subfamily A member 4): DTC
- HSD17B10 (hydroxysteroid 17-beta dehydrogenase 10): DTC
- CYP2C9 (cytochrome P450 family 2 subfamily C member 9): DTC
- TSHR (thyroid stimulating hormone receptor): DTC

Compound: 3,6-DIMETHOXYFLAVONE
